Organism: Homo sapiens
Source: Enrichr library DSigDB
Set type: genes related to a drug: targets, kinase assay hits, perturbation signatures and literature links
Resource: http://tanlab.ucdenver.edu/DSigDB/DSigDBv1.0/

Genes (36):
CYP3A4, CYP2C9, CYP2D6, AR, GSTP1, IDH1, CFTR, SMAD3, PRMT1, GMNN, IL1B, EHMT2, CBX1, CYP19A1, HNF4A, CYP1A2, MLLT3, PLIN5, HSPB1, VDR, MDM2, TDP1, ESR1, NFE2L2, MRGPRX1,
EDN1, AHR, NR3C1, KCNH2, PLK1, ABCB1, KCNQ1, CYP2C19, GSTA3, MDM4, ABHD5

Gene set: nisoldipine CTD 00007085
